Organism: Caenorhabditis elegans
Source: WormBase phenotype annotations

Genes whose perturbation gives this phenotype (22):
- osm-6 (Intraflagellar transport protein 52 C-terminal domain-containing protein): (allele) WBPaper00002087
- tbb-4 (Tubulin beta-4 chain): (allele) WBPaper00002087
- dyf-9: (allele) WBPaper00002087
- che-1 (C2H2-type domain-containing protein;Transcription factor che-1): (allele) WBPaper00031959
- tax-4 (Cyclic nucleotide-gated channel): (allele) WBPaper00031959
- dyf-1 (Tetratricopeptide repeat protein 30 homolog): (allele) WBPaper00002087
- dyf-3 (Clusterin-associated protein 1 homolog): (allele) WBPaper00002087
- dyf-11 (TRAF3-interacting protein 1): (allele) WBPaper00002087
- cmd-1 (Calmodulin;EF-hand domain-containing protein): (RNAi) WBPaper00040984
- tba-5 (Tubulin alpha chain): (allele) WBPaper00002087
- mec-8 (RRM domain-containing protein): (allele) WBPaper00002087
- kars-1 (Lysine--tRNA ligase): (RNAi) WBPaper00040984
- che-2 (WD_REPEATS_REGION domain-containing protein): (allele) WBPaper00002087
- dyf-5 (Serine/threonine-protein kinase dyf-5): (allele) WBPaper00002087
- dyf-4 (Protein dyf-4): (allele) WBPaper00002087
- dyf-6 (Intraflagellar transport protein 46 homolog): (allele) WBPaper00002087
- dyf-7 (Protein dyf-7): (allele) WBPaper00002087
- osm-1 (Intraflagellar transport protein osm-1): (allele) WBPaper00002087
- dyf-2 (WD repeat-containing protein dyf-2): (allele) WBPaper00002087
- tax-2 (Cyclic nucleotide-binding domain-containing protein): (allele) WBPaper00031959
- osm-3 (Osmotic avoidance abnormal protein 3): (allele) WBPaper00031959
- dyf-13 (Intraflagellar transport protein 56 homolog): (allele) WBPaper00002087

Phenotype: ammonium chloride chemotaxis defective
Failure in directed movement in response to ammonium chloride compared to control. In C. elegans, NH4Cl is an attractant. NH4Cl has also subsequently been used to assay for Cl- attraction in C. elegans.
Identifier: WBPhenotype:0001435
Parent terms: is a aqueous positive chemotaxis defective; is a ammonium chloride chemotaxis variant
